Gene set: Cervicalgia
Species: Homo sapiens
Database: Enrichr library PheWeb 2019
Set type: genes mapped to variants associated with a trait
Resource: http://pheweb.sph.umich.edu/

Genes (31):
- DNTT (DNA nucleotidylexotransferase)
- ID4 (inhibitor of DNA binding 4)
- OCSTAMP (osteoclast stimulatory transmembrane protein)
- BTBD9 (BTB domain containing 9)
- AC011366.3
- IRX4 (iroquois homeobox 4)
- RNF111 (ring finger protein 111)
- ST18 (ST18 C2H2C-type zinc finger transcription factor)
- NCALD (neurocalcin delta)
- PIK3C3 (phosphatidylinositol 3-kinase catalytic subunit type 3)
- ZNF334 (zinc finger protein 334)
- MROH2A (maestro heat like repeat family member 2A)
- GRB10 (growth factor receptor bound protein 10)
- SOX5 (SRY-box transcription factor 5)
- COL10A1 (collagen type X alpha 1 chain)
- GPR149 (G protein-coupled receptor 149)
- SALL3 (spalt like transcription factor 3)
- FRY (FRY microtubule binding protein)
- DLG1 (discs large MAGUK scaffold protein 1)
- HS3ST1 (heparan sulfate-glucosamine 3-sulfotransferase 1)
- CD300LG (CD300 molecule like family member g)
- PYY (peptide YY)
- DOCK1 (dedicator of cytokinesis 1)
- DYNC1I1 (dynein cytoplasmic 1 intermediate chain 1)
- AGMO (alkylglycerol monooxygenase)
- RRP1B (ribosomal RNA processing 1B)
- SLC25A48 (solute carrier family 25 member 48)
- HAAO (3-hydroxyanthranilate 3,4-dioxygenase)
- HSF2BP (heat shock transcription factor 2 binding protein)
- SDE2 (spliceosome associated SDE2)
- NT5DC1 (5'-nucleotidase domain containing 1)
